cell cortex
Homo sapiens, Harmonizome dataset COMPARTMENTS Text-mining Protein Localization Evidence Scores

The region of a cell that lies just beneath the plasma membrane and often, but not always, contains a network of actin filaments and associated proteins. (Gene Ontology, GO_0005938)

Set type: cellular component
Association: protein-cellular component associations from automated text-mining of biomedical literature
Measurement: association by text-mining

Genes (484):
EPB41, ANK1, CASR, SEPTIN5, SPTB, EXOC7, EXOC2, SPTA1, SEPTIN7, SPTAN1, DMD, ANLN, SLC4A1, EXOC6, PTH, DNM2, CARS1, EXOC3, RALA, EXOC5, SEPTIN9, SEPTIN6, CAST, CALM3, CALM2,
CALM1, NPSR1, BSN, RALB, GYPE, ANK3, SPTBN1, SEPTIN11, MSN, ANK2, CDC42, SEPTIN8, EZR, RDX, SEPTIN4, PLS1, GPX5, FMN1, GPX4, GPX1, DMTN, UTRN, NUMB, SEPTIN2, EPB41L1,
EPB41L2, SEPTIN3, TPM1, SEPTIN1, SPTBN2, SOD2, CAT, ADD2, VCL, CAPZA1, SRC, CASP3, SYNE1, CTBP2, ADD1, SPTBN4, PLEK, DCTN1, SEPTIN12, EXOC6B, GYPC, SEPTIN14, NUMA1, PTHLH, SEPTIN10,
MACF1, CTTN, IQGAP1, CAPN2, PFN4, PFN2, ERC1, CSN1S1, DNAH8, PFN1, GPRC6A, ACTN2, SYN1, FLNA, ACTG1, CLIP1, MAP2, MAP4, RHOQ, ECT2, TUBA1A, ACTN4, WAS, NFASC, RAC3,
PHF20, RAC1, HSF4, TMOD1, EPB42, DAG1, PARD6A, MARCKS, NIM1K, EXOC4, SEPTIN7P2, GSN, ACTN1, MCF2, G6PD, CDH1, AKT1, MYO5A, ACKR5, KALRN, GSR, MAPT, RALBP1, CACNA1F, VDR,
CLASP2, PSTPIP1, UNC13A, LIF, ANXA2, ACTB, CALB1, SPTBN5, MGAM, CDC14A, PCLO, ARHGEF17, INS, SLC4A3, NEXN, AANAT, ALB, RIMS1, ADD3, TJP1, ARF6, AMPH, TOB1, NSF, MYL12A,
GAPDH, EPB41L3, GRM1, MYLK, KIF23, SYP, GAS2, TUBA1C, CDK5, CABP4, DYNC1H1, DNAH12, DNAH14, PAFAH1B1, TTN, RAC2, GRIA1, ACHE, CDC42EP5, GSTA3, GSTA4, GSTA2, EXOC8, FYN, GSTA1,
GPSM1, CLASP1, FN1, DNAH5, CTBP1, RACGAP1, RAB40AL, DNAH9, SYNE3, DSP, NHERF1, CALB2, UNC13B, NRCAM, RAB8A, CDK1, ACT, POTEF, TMOD4, LNP1, STK38, EVL, PDZD11, PVALB, ARHGDIA,
EXOC1, DST, SESTD1, ARHGEF11, TF, IQSEC2, MYO7A, RCVRN, F2, TRPC1, VASP, UBC, RHAG, OTOF, ZNF224, ERC2, GRIA4, KLK4, ACTR2, PXN, FSCN1, YWHAB, RPS27A, PLEK2, STOM,
NGF, RIMS2, CALCA, VPS53, NF2, MYO1C, RAP2B, PPFIA3, POLR2I, UBB, HIP1R, SAR1A, ARF3, RAB1B, FLNC, MISP, IQGAP3, PLEKHG3, GPR176, STIM1, NPTXR, CTNNB1, VPS52, KRT4, PTPA,
EXOC3L1, HBE1, IAPP, PTPN18, PPFIA1, FRMPD1, CPLX3, CAMSAP1, TRPC4, LNPK, PDLIM3, ZNF251, TRIP10, EFHC2, INA, PAM, CAPNS1, RAB11A, PLA2G1B, CALD1, PRX, ARHGAP44, ANTXR1, EPB41L4B, IQGAP2,
ZNF333, GNG13, EMD, MPP2, FTL, ELP1, ARHGAP1, FTH1, POTEI, TUBA3C, TUBA3D, LPAR5, FCHSD1, AHNAK, MAPK14, CRB1, NOS3, MAP1B, ALPG, EGFR, ALPL, KIF3A, RALGAPA2, ALPP, PLK1,
ANXA1, HSPA4, GPSM2, EXOC3L2, RHBG, GFAP, PLCD1, JUP, TRPM1, POU3F4, L1CAM, FLOT2, TJP2, GNAQ, ATP11A, MYO1B, ITGA2, PCDH15, PKLR, ASPA, CD248, RHO, PPL, SPAG9, ACTG2,
PRDX2, ANXA6, WASL, ARPC2, PLEKHH2, PTBP3, CD44, IPCEF1, PRKAG1, SLC26A8, ARHGEF1, KAZN, KNCN, SPNS1, PSORS1C2, GAST, FUS, MMP20, FGF23, WDR1, DYRK1A, TNNT1, ATL1, SVIL, MSMP,
RETREG1, KLHL2, AURKB, LST1, SERGEF, LMNA, MPO, CARS2, ACTA2, CNOT8, AQP1, GPR179, RNF19A, MYO6, SUMO1, LDB3, ATP2B2, SULT2B1, DCTN2, ARHGEF18, STAU1, COPG1, GRIN2B, RGS4, ARPC3,
OCRL, DAND5, AMBN, CHURC1, AKAP12, HTRA3, MYLK3, ASMT, LEFTY1, CPLX4, COG4, KIF20A, AQP2, MAST4, PYM1, KANK1, AMELX, SGCA, BCAM, TFRC, CDC42EP2, CTNND1, STX4, TMEM33, GNA11,
ACP3, FBXW7, CA2, C6orf15, CCP110, EPB41L5, STX1A, CYP27B1, PKM, SORBS3, GPR84, FLNB, KCNA2, CHGA, LIN7C, APC, RALGDS, FANCA, ENAM, CYP26B1, PACSIN1, KIF14, PROZ, TMOD3, MYH1,
DBH, CXADR, CAV1, CPAMD8, ARHGEF7, MYH9, TRIM9, DECR1, GRIN2A, STC1, DES, SH3PXD2A, ICAM4, COBL, BAX, CDH2, CASP9, EFHC1, ELANE, DIAPH3, WNT5A, NCAM1, TULP1, HBB, KCNJ16,
PYHIN1, MYADM, ENO2, ORAI1, ATM, DPYSL2, STXBP1, ARL14, GLDN, SH3BP5, GIMAP2, FLOT1, APOC2, KIF13B, RAB27A, SERPINA4, KL, KCNJ10, CNTNAP1, SLC25A16, DLG1, PHF6, TRPC6, JUN, SLC1A6,
LANCL1, OSBP, SFTPA1, AKAP1, JMY, LDHD, TYRO3, PKDCC, GUCA1B
